Organism: Canis lupus familiaris
Source: Gene Ontology annotations
Aspect: biological process
Evidence codes: IBA biological aspect of ancestor; IEA electronic annotation; ISS sequence or structural similarity

Genes annotated directly (3):
- MYOC (myocilin): involved in, ISS; IEA
- THY1 (Thy-1 cell surface antigen): involved in, IBA; IEA
- VEGFA (vascular endothelial growth factor A): involved in, ISS

Genes annotated directly: involved in, IEA (5):
ABL1 COL16A1 FERMT2 PTPRJ TSC1

GO term: positive regulation of focal adhesion assembly
Any process that activates or increases the frequency, rate or extent of focal adhesion assembly, the establishment and maturation of focal adhesions.
Identifier: GO:0051894
Synonyms: up regulation of focal adhesion formation; up-regulation of focal adhesion formation; upregulation of focal adhesion formation
Parent terms: is a positive regulation of cell-matrix adhesion; is a regulation of focal adhesion assembly; is a positive regulation of cell-substrate junction organization; is a positive regulation of cell junction assembly
Regulates: positively regulates focal adhesion assembly
